# chemokine (C-C motif) ligand 12 binding (GO:0035716)

Organism: Mus musculus
Source: miEAA, GO Annotations indirect mature

microRNAs (2):
mmu-miR-3112-5p, mmu-miR-376b-3p
